Organism: Homo sapiens
Source: Harmonizome dataset NURSA Protein Complexes
Set type: protein complex
Association: protein-protein complex associations by identification of protein in complex recovered using IP-MS
Measurement: protein complex by immuno-precipitation followed by mass spectrometry

Genes (157):
PRMT5, SEPTIN2, H1-3, RBM12B, DIDO1, RPL24, ACTB, TOP2A, RPL11, RRM2, MEN1, DSP, ALYREF, LUC7L3, NUMA1, DDX5, SMARCC2, TOP2B, RBM14, GTF2I, MAD1L1, PABPC1, H1-10, RPL29, RBMX,
RBMXL1, HNRNPM, CIZ1, CBFB, DDX3X, CSTA, DDX3Y, RPL21, SEPTIN9, RAVER1, RPS4X, USP9Y, FEN1, DCD, RPL4, ILF2, PCBP1, TUBA1B, PUF60, PDLIM1, FLNA, HRNR, RPS3, SEPTIN7, RPS27A,
EXOSC6, RPS8, KPNA2, PRPF6, CCNK, TRA2B, RACGAP1, SAFB2, RPL8, LUC7L2, ZNF326, HNRNPH1, DHX9, HNRNPF, SAFB, PARP1, RPL3, SP1, HNRNPAB, TARDBP, ACTL6A, ELAVL1, ARHGAP31, SNRNP200, HNRNPA3,
DMAP1, MATR3, RPS2, RPL17P39, TUBA3E, EIF4A1, RPL23A, SNRNP40, ZNF638, EIF4A2, SRRM2, HNRNPD, EFTUD2, RPLP0, EIF3F, RFC3, DDX52, HSPA1B, RPS3A, USP9X, HNRNPA2B1, TUBB, U2AF1, CDC5L, PCBP2,
GTF3C1, HSPA5, SYNCRIP, RPL7A, EEF1A2, NONO, LMNA, PRPF8, DDX17, RPL7, LARP7, EEF1G, RPL9, RFC4, C9orf78, HNRNPK, U2AF2, RPS11, PCMT1, RFC1, PSPC1, NCOA5, PLOD3, ACTC1, TPR,
WTAP, RPS7, HNRNPA1, HNRNPH2, HNRNPR, FIP1L1, HSPA8, CHTOP, DDB1, RBM39, POLDIP3, TUBB4B, HDAC1, MDC1, HSPA1L, HSPA9, RBM15, MVP, RFC2, YLPM1, PLOD1, HSPB1, HSP90AB1, RBM6, KIFC1,
RUVBL2, HNRNPH3, YBX1, HNRNPU, NPM1, PRMT1, EIF3L

Gene set: BL2446 (SAFB)
